Regulation of Calcium Ion Transmembrane Transport (GO:1903169)
Homo sapiens, Enrichr library GO Biological Process 2026

Set type: genes annotated to a Gene Ontology biological process
Resource: http://www.geneontology.org/

Genes (30):
- NOS1AP (nitric oxide synthase 1 adaptor protein)
- PDE4B (phosphodiesterase 4B)
- KCNK16 (potassium two pore domain channel subfamily K member 16)
- DMD (dystrophin)
- PTK2B (protein tyrosine kinase 2 beta)
- CACNA2D1 (calcium voltage-gated channel auxiliary subunit alpha2delta 1)
- CACNB1 (calcium voltage-gated channel auxiliary subunit beta 1)
- KCNN4 (potassium calcium-activated channel subfamily N member 4)
- ATP1A2 (ATPase Na+/K+ transporting subunit alpha 2)
- TMEM38A (transmembrane protein 38A)
- UBASH3B (ubiquitin associated and SH3 domain containing B)
- AFG3L2 (AFG3 like matrix AAA peptidase subunit 2)
- CACNG6 (calcium voltage-gated channel auxiliary subunit gamma 6)
- TMEM38B (transmembrane protein 38B)
- CACNG1 (calcium voltage-gated channel auxiliary subunit gamma 1)
- HRC (histidine rich calcium binding protein)
- NOS1 (nitric oxide synthase 1)
- ANK2 (ankyrin 2)
- PRNP (prion protein (Kanno blood group))
- SPG7 (SPG7 matrix AAA peptidase subunit, paraplegin)
- PSEN2 (presenilin 2)
- CAMK2D (calcium/calmodulin dependent protein kinase II delta)
- NPPA (natriuretic peptide A)
- SUMO1 (small ubiquitin like modifier 1)
- APP (amyloid beta precursor protein)
- DIAPH1 (diaphanous related formin 1)
- PDE4D (phosphodiesterase 4D)
- FYN (FYN proto-oncogene, Src family tyrosine kinase)
- TOR2A (torsin family 2 member A)
- CBARP (CACN subunit beta associated regulatory protein)
